Organism: Homo sapiens
Source: miEAA, GO Annotations indirect mature

microRNAs (13):
hsa-miR-1-3p, hsa-miR-1234-3p, hsa-miR-125b-5p, hsa-miR-181a-5p, hsa-miR-186-5p, hsa-miR-19b-1-5p, hsa-miR-21-5p, hsa-miR-2467-3p, hsa-miR-4721, hsa-miR-492, hsa-miR-5088-5p, hsa-miR-6735-3p, hsa-miR-7107-5p

microRNA set: reproductive structure development (GO:0048608)
